Organism: Homo sapiens
Source: miEAA, miRWalk GO mature

microRNAs (2):
hsa-miR-335-5p, hsa-miR-96-5p

microRNA set: GO0042756 drinking behavior
